Organism: Homo sapiens
Source: ChEA3 tissue library, fibroblast
Content: genes co-expressed with the factor in samples of this tissue

Co-expressed genes (300):
UBE3C, NOTCH2, FAM168B, PAFAH1B1, WDR82, MAPK1, YAP1, TRIP12, PICALM, TEAD1, GSK3B, AFF4, IQGAP1, FAM20B, SCRN1, TRAM2, MTPN, RAD23B, SETD7, GNB1, ARHGAP35, ARHGAP21, AKAP11, WNK1, SLC7A1,
XPO6, IPO7, FAM120A, KIRREL1, MAP4K4, ZZEF1, ZHX3, ATP11B, SLK, SPAG9, MPRIP, PATL1, BLTP2, PTPN11, RGP1, SPECC1L, TRAPPC10, PURB, TASOR2, SMCR8, NSD2, STRN, PIP4K2B, TRIO, STAG1,
PAK2, KIF13A, DENND5A, MFN2, DNAJC13, SPIRE1, EGFR, RASSF8, NUP98, EIF4G1, DPY19L1, TBC1D9, CREB3L2, ABHD2, PIP5K1A, CDC42BPB, MED13L, MET, HDGF, MAPKAPK2, CANX, SMCHD1, EMP1, KIF5B, HDLBP,
ZNF664, ATRN, MLLT6, ZMYND11, PRRX1, DYNC1H1, OXSR1, UBQLN1, HIPK1, TAOK1, LRRC59, TGOLN2, CLTC, HIVEP2, ARHGAP29, CLMP, FAM168A, ZDHHC5, CAB39, TRAF3, ANLN, ETS1, AMOTL1, DLST, GNA11,
NCKAP1, PDS5A, YWHAG, JOSD1, HECTD1, C15orf62, PALM2AKAP2, UGGT1, ARHGEF12, ZBTB4, AHNAK, OCRL, UBP1, CEP170, TFDP1, CCNY, PCNX1, BTBD1, USP12, ADD1, ACTR2, MYOF, GPR107, CERK, ZFYVE9,
SLC43A3, GBF1, MYO5A, ATP13A3, MBD2, CAMSAP2, CKAP5, DDX6, RAB35, MED13, PPP1R9B, DOCK10, NR1D2, AGPAT3, LPGAT1, RASA1, FAM13B, AKT3, RAB11FIP5, ATXN1L, ATP2A2, UBN1, BPNT2, CSDE1, ARHGEF11,
ADIPOR2, YBX1, RALGAPB, BACE1, MYO1B, PRKCA, ERGIC1, AP1G1, FOXK2, WDFY3, RACGAP1, ATXN7L3, IRAK1, EPG5, SNX19, FAM167A, MBNL1, MAP4, BNC1, NR2C2, UBL3, ANKRD52, ARFGEF2, KMT5A, RASA3,
MICALL1, CDK12, UBE2Z, NPLOC4, HNRNPUL1, MTCL2, POFUT1, GNG12, ASXL1, SENP3, MAP3K3, JAK1, PI4KA, BCL2L2, CEP120, CIC, CENPB, NR3C1, TATDN2, FRMD6, RLIM, ELF4, DHX9, EPC2, CEP55,
TIMP2, NBR1, NUMA1, BIVM-ERCC5, MDFIC, MAPKAP1, NRP1, HNRNPUL2, DDR2, ERC1, ERBIN, AP2B1, KDM2A, SECISBP2L, TMEM131, HIRA, ANTXR2, TRIM44, MED1, UHMK1, HP1BP3, UTRN, RANBP2, TLN1, MCL1,
EIF4H, SZRD1, LPXN, KHNYN, MMP14, NIBAN1, NUP153, PPP3R1, FN1, RC3H2, MAST2, MYBL1, ICMT, RAB3GAP1, SACS, EXOC7, HNRNPK, TCF19, PBRM1, PRKACA, ANKRD13A, FAT1, ATP8B2, TNPO1, ZDHHC20,
MECP2, AGFG1, WDR26, PEA15, FAM91A1, SMURF1, GNS, PCYT1A, MSN, ETF1, PPP1R18, ANO6, ZBTB38, EIF3A, CHST3, CMTR1, AKT1, NFE2L1, EIF4G3, TAOK2, SLC41A1, LNPEP, CCDC93, APH1A, FBXW11,
UBR3, RELCH, AHCTF1, MYCBP2, ABR, LARP1, CALM3, PPFIBP1, NDST1, RPTOR, LAMC1, COPA, DOCK1, RNF145, AC008522.1, NIBAN2, SERTAD2, NEMP1, ECPAS, MTOR, SLC16A2, MSL1, ASXL2, GLYR1, USP24

Transcription factor: ZFP91 (ZFP91 zinc finger protein, atypical E3 ubiquitin ligase)
